Nerve Degeneration
Homo sapiens, Comparative Toxicogenomics Database

Identifier: MESH:D009410

Therapeutic target genes (46):
- PPARG (peroxisome proliferator activated receptor gamma): PMID 18289512
- LAMC1 (laminin subunit gamma 1): PMID 30476904
- GRN (granulin precursor): PMID 21820214
- KCNJ4 (potassium inwardly rectifying channel subfamily J member 4): PMID 18619942
- TGFA (transforming growth factor alpha): PMID 9263032
- SLC1A2 (solute carrier family 1 member 2): PMID 22645130
- TIGAR (TP53 induced glycolysis regulatory phosphatase): PMID 33359019
- CNTF (ciliary neurotrophic factor): PMID 15372491
- BAX (BCL2 associated X, apoptosis regulator): PMID 20385067
- SNCA (synuclein alpha): PMID 21039522, 23106139, 27585560, 34562559, 38311184
- DDIT4 (DNA damage inducible transcript 4): PMID 17005863
- EPO (erythropoietin): PMID 17010629, 17166730, 19497871, 30837834
- NTF3 (neurotrophin 3): PMID 8921280, 8978711
- ANGPT1 (angiopoietin 1): PMID 30476904
- NGF (nerve growth factor): PMID 22666365
- CTR1C: PMID 23827522
- HOTAIR (HOX transcript antisense RNA): PMID 32968928
- PARK7 (Parkinsonism associated deglycase): PMID 29649621
- EPOR (erythropoietin receptor): PMID 19497871
- SOD2 (superoxide dismutase 2): PMID 11146106
- MT1: PMID 11835189
- CP (ceruloplasmin): PMID 18804145
- CHRNA7 (cholinergic receptor nicotinic alpha 7 subunit): PMID 21715663
- MT2A (metallothionein 2A): PMID 11835189
- MIR204 (microRNA 204): PMID 36177783
- APL-1: PMID 11784781
- ITGAM (integrin subunit alpha M): PMID 32375810
- CDKN1A (cyclin dependent kinase inhibitor 1A): PMID 40852845
- CHRNB2 (cholinergic receptor nicotinic beta 2 subunit): PMID 21715663
- BDNF (brain derived neurotrophic factor): PMID 15372491, 19457078, 19686240, 8921280, 8978711
- SKN-1: PMID 20865164, 23106139
- IGF1 (insulin like growth factor 1): PMID 10203697, 9452187
- TNF (tumor necrosis factor): PMID 15153526, 22921461, 9710261
- ADORA1 (adenosine A1 receptor): PMID 23437309
- SIRT1 (sirtuin 1): PMID 17581637
- GRM4 (glutamate metabotropic receptor 4): PMID 17446080
- NTF4 (neurotrophin 4): PMID 8921280
- IGF2 (insulin like growth factor 2): PMID 24667322
- FGF2 (fibroblast growth factor 2): PMID 10203697
- GHRL (ghrelin and obestatin prepropeptide): PMID 19429016
- CNR1 (cannabinoid receptor 1): PMID 11517236, 24211273
- TFEB (transcription factor EB): PMID 34562559
- LEP (leptin): PMID 17993459
- CHST1 (carbohydrate sulfotransferase 1): PMID 23721876
- BCL2 (BCL2 apoptosis regulator): PMID 11146106, 17967740
- PANK1 (pantothenate kinase 1): PMID 35589691

Marker or mechanism genes (62):
- DDC (dopa decarboxylase): PMID 19522546
- MPZ (myelin protein zero): PMID 16676325
- ARG2 (arginase 2): PMID 30618589
- BAK1 (BCL2 antagonist/killer 1): PMID 19740541
- TSC2 (TSC complex subunit 2): PMID 21419848
- PTPN5 (protein tyrosine phosphatase non-receptor type 5): PMID 17360923
- ADRA1B (adrenoceptor alpha 1B): PMID 12871582
- CD9 (CD9 molecule): PMID 19522546
- TNF (tumor necrosis factor): PMID 15153526, 22921461, 9710261
- LRP8 (LDL receptor related protein 8): PMID 18172410
- SNCA (synuclein alpha): PMID 21039522, 23106139, 27585560, 34562559, 38311184
- VPS54 (VPS54 subunit of GARP complex): PMID 19693665
- OTC (ornithine transcarbamylase): PMID 24161480
- CDK5R1 (cyclin dependent kinase 5 regulatory subunit 1): PMID 17581637
- SLC6A3 (solute carrier family 6 member 3): PMID 12871582, 18206288
- TH (tyrosine hydroxylase): PMID 12871582
- ETS2 (ETS proto-oncogene 2, transcription factor): PMID 19522546
- MAPK1 (mitogen-activated protein kinase 1): PMID 19911010
- APP (amyloid beta precursor protein): PMID 11784781, 11800653, 12396081, 12963085, 16951259
- BLI-3: PMID 20865164
- CDH2 (cadherin 2): PMID 12387456
- SOD1 (superoxide dismutase 1): PMID 17581637, 19243126, 24885036, 24918341
- NOS1 (nitric oxide synthase 1): PMID 10791088, 9436549
- CDH1 (cadherin 1): PMID 12387456
- DAT-1: PMID 20865164
- XDH (xanthine dehydrogenase): PMID 9147382
- PANK2 (pantothenate kinase 2): PMID 20493851
- MAPK3 (mitogen-activated protein kinase 3): PMID 19911010
- GRIN2D (glutamate ionotropic receptor NMDA type subunit 2D): PMID 19911010
- ATP13A2 (ATPase cation transporting 13A2): PMID 22847264
- SELENOP (selenoprotein P): PMID 18172410
- PSEN1 (presenilin 1): PMID 19522546, 33971107
- CNR1 (cannabinoid receptor 1): PMID 11517236, 24211273
- ATRN (attractin): PMID 16860906
- CD44 (CD44 molecule (IN blood group)): PMID 15191797
- KCNJ6 (potassium inwardly rectifying channel subfamily J member 6): PMID 15256069
- SMF-3: PMID 23106139
- OTX2 (orthodenticle homeobox 2): PMID 20573704
- CASP8AP2 (caspase 8 associated protein 2): PMID 23106139
- ZFP110: PMID 18815271
- CASP3 (caspase 3): PMID 14999069
- PLAT (plasminogen activator, tissue type): PMID 19911010
- SLC18A2 (solute carrier family 18 member A2): PMID 18643795
- BCL2 (BCL2 apoptosis regulator): PMID 11146106, 17967740
- F2 (coagulation factor II, thrombin): PMID 19969022
- EIF2S1 (eukaryotic translation initiation factor 2 subunit alpha): PMID 16492139
- PINK1 (PTEN induced kinase 1): PMID 24161480
- NGFR (nerve growth factor receptor): PMID 10436046
- APLP2 (amyloid beta precursor like protein 2): PMID 11784781
- AGTPBP1 (ATP/GTP binding carboxypeptidase 1): PMID 16952463
- APOE (apolipoprotein E): PMID 19522546
- C9orf72 (C9orf72-SMCR8 complex subunit): PMID 33661518
- LRRK2 (leucine rich repeat kinase 2): PMID 19741132
- ZMAT3 (zinc finger matrin-type 3): PMID 17234339
- BDNF (brain derived neurotrophic factor): PMID 15372491, 19457078, 19686240, 8921280, 8978711
- IFNG (interferon gamma): PMID 15153526, 16307444, 19457078
- ATXN3 (ataxin 3): PMID 9635424
- PRKN (parkin RBR E3 ubiquitin protein ligase): PMID 17687034
- SLC1A1 (solute carrier family 1 member 1): PMID 28703795
- CTNNB1 (catenin beta 1): PMID 12387456
- CD4 (CD4 molecule): PMID 9546790
- OGG1 (8-oxoguanine DNA glycosylase): PMID 26629949
